dUDP biosynthetic process
Saccharomyces cerevisiae S288C, Gene Ontology annotations

The chemical reactions and pathways resulting in the formation of dUDP, deoxyuridine diphosphate (2'-deoxy-5'-uridylyl phosphate).

Identifier: GO:0006227
Synonyms: dUDP anabolism; dUDP biosynthesis; dUDP formation; dUDP synthesis
Parent terms: is a deoxyribonucleoside diphosphate biosynthetic process; is a pyrimidine deoxyribonucleoside diphosphate biosynthetic process; is a pyrimidine deoxyribonucleotide biosynthetic process; is a dUDP metabolic process
Aspect: biological process
Evidence codes: IBA biological aspect of ancestor; IDA direct assay; IEA electronic annotation

Genes annotated directly (1):
- CDC8 (bifunctional thymidylate/uridylate kinase): involved in, IDA PMID:6094555; IBA; IEA
